microRNA set: Hepatocytes
Species: Homo sapiens
Database: miEAA, miRWalk Organs mature

microRNAs (17):
- hsa-let-7c-5p
- hsa-let-7g-5p
- hsa-miR-103a-3p
- hsa-miR-107
- hsa-miR-122-5p
- hsa-miR-181a-5p
- hsa-miR-181b-5p
- hsa-miR-185-5p
- hsa-miR-193b-3p
- hsa-miR-196a-5p
- hsa-miR-21-5p
- hsa-miR-223-3p
- hsa-miR-296-5p
- hsa-miR-30a-5p
- hsa-miR-33a-5p
- hsa-miR-422a
- hsa-miR-96-5p
